Organism: Homo sapiens
Source: Harmonizome dataset HMDB Metabolites of Enzymes
Set type: metabolite
Association: protein-metabolite associations by manual literature curation
Measurement: association by literature curation

Genes (34):
APOA1 APOA4 APOA5 APOB APOC3 APOE CD36 CEL CES1 CETP CPT1A CPT1B CPT2 DGAT1 DGAT2 LIPA LIPC LIPE LIPF LIPG LPL MGLL MOGAT1 MOGAT2 MOGAT3
MTTP P4HB PLB1 PNLIP PNLIPRP1 PNLIPRP2 PNPLA3 PNPLA4 SLC27A1

Gene list: TG(18:0/20:4(8Z,11Z,14Z,17Z)/20:2n6)
Link: http://www.hmdb.ca/metabolites/HMDB45357
